# Oculocutaneous albinism

Organism: Homo sapiens
Source: Harmonizome dataset ClinVar Gene-Phenotype Associations 2025
Set type: phenotype
Association: gene-phenotype associations by crowd-sourced curation
Measurement: genetic association by literature curation

An autosomal recessive disease characterized by abnormal pigmentation of the skin, hair and eyes. (Human Disease Ontology, DOID_0050632)

Genes (9):
AMACR, LRMDA, MITF, OCA2, SLC24A5, SLC45A2, TYR, TYRP1, WDR45

Link: https://www.ncbi.nlm.nih.gov/medgen/36250
